Organism: Xenopus tropicalis
Source: Gene Ontology annotations
Aspect: biological process
Evidence codes: IBA biological aspect of ancestor

Genes annotated directly (1):
- gosr1 (golgi SNAP receptor complex member 1): involved in, IBA

GO term: inter-Golgi cisterna vesicle-mediated transport
The directed movement of substances from one Golgi cisterna to another, mediated by small transport vesicles.
Identifier: GO:0048219
Synonyms: inter-Golgi cisterna transport
Parent terms: is a intra-Golgi vesicle-mediated transport
